congenital variant of Rett syndrome
Homo sapiens, Rat Genome Database disease ontology annotations

A pervasive developmental disorder characterized by microcephaly, developmental delay, severe cognitive disabilities, early-onset dyskinesia and hyperkinetic movements, stereotypies, epilepsy, and cerebral malformation that has material basis in heterozygous mutation in the FOXG1 gene on chromosome 14q13, encoding forkhead box protein G1.

Identifier: DOID:0070657
Synonyms: atypical Rett syndrome; FOXG1 DISORDER; FOXG1-RELATED CONDITION; FOXG1-RELATED DISORDERS; FOXG1 syndrome; Rett syndrome, congenital variant
Parent terms: is a autosomal dominant disease; is a pervasive developmental disorder; is a Rett syndrome
Evidence codes: IAGP association of genotype and phenotype; ISS sequence or structural similarity

Genes annotated directly (4):
- CDKL5 (cyclin dependent kinase like 5): IAGP from ClinVar; IAGP from ClinVar PMID:15492925; IAGP from ClinVar PMID:15689447; 15 more
- SMC1A (structural maintenance of chromosomes 1A): IAGP from ClinVar PMID:25741868
- MECP2 (methyl-CpG binding protein 2): IAGP from ClinVar PMID:11283202
- FOXG1 (forkhead box G1): IAGP from ClinVar; IAGP from OMIM; IAGP from ClinVar PMID:18414213; 24 more
